# endoplasmic reticulum membrane organization

Organism: Candida tropicalis MYA-3404
Source: Gene Ontology annotations
Aspect: biological process
Evidence codes: IEA electronic annotation

A process that is carried out at the cellular level which results in the assembly, arrangement of constituent parts, or disassembly of an endoplasmic reticulum membrane.

Genes annotated directly (2):
- CTRG_03284 (tricalbin): acts upstream of or within, IEA
- CTRG_04345 (uncharacterized protein): acts upstream of or within, IEA

Identifier: GO:0090158
Synonyms: endoplasmic reticulum membrane organisation
Parent terms: is a membrane organization; part of endoplasmic reticulum organization
